# KEGG_ADHERENS_JUNCTION

Organism: Homo sapiens
Source: MSigDB 2026.2.Hs, KEGG legacy pathways

Adherens junction. Cell-cell adherens junctions (AJs), the most common type of intercellular adhesions, are important for maintaining tissue architecture and cell polarity and can limit cell movement and proliferation. At AJs, E-cadherin serves as an essential cell adhesion molecules (CAMs). The cytoplasmic tail binds beta-catenin, which in turn binds alpha-catenin. Alpha-catenin is associated with F-actin bundles directly and indirectly. The integrity of the cadherin-catenin complex is negatively regulated by phosphorylation of beta-catenin by receptor tyrosine kinases (RTKs) and cytoplasmic tyrosine kinases (Fer, Fyn, Yes, and Src), which leads to dissociation of the cadherin-catenin complex. Integrity of this complex is positively regulated by beta -catenin phosphorylation by casein kinase II, and dephosphorylation by protein tyrosine phosphatases. Changes in the phosphorylation state of beta-catenin affect cell-cell adhesion, cell migration and the level of signaling beta-catenin. Wnt signaling acts as a positive regulator of beta-catenin by inhibiting beta-catenin degradation, which stabilizes beta-catenin, and causes its accumulation. Cadherin may acts as a negative regulator of signaling beta-catenin as it binds beta-catenin at the cell surface and thereby sequesters it from the nucleus. Nectins also function as CAMs at AJs, but are more highly concentrated at AJs than E-cadherin. Nectins transduce signals through Cdc42 and Rac, which reorganize the actin cytoskeleton, regulate the formation of AJs, and strengthen cell-cell adhesion.

Members (73):
ACP1, ACTB, ACTG1, ACTN1, ACTN2, ACTN3, ACTN4, AFDN, BAIAP2, CDC42, CDH1, CREBBP, CSNK2A1, CSNK2A2, CSNK2B, CTNNA1, CTNNA2, CTNNA3, CTNNB1, CTNND1, EGFR, EP300, ERBB2, FARP2, FER,
FGFR1, FYN, IGF1R, INSR, IQGAP1, LEF1, LMO7, MAP3K7, MAPK1, MAPK3, MET, NECTIN1, NECTIN2, NECTIN3, NECTIN4, NLK, PARD3, PTPN1, PTPN6, PTPRB, PTPRF, PTPRJ, PTPRM, RAC1, RAC2,
RAC3, RHOA, SMAD2, SMAD3, SMAD4, SNAI1, SNAI2, SORBS1, SRC, SSX2IP, TCF7, TCF7L1, TCF7L2, TGFBR1, TGFBR2, TJP1, VCL, WAS, WASF1, WASF2, WASF3, WASL, YES1

Exact source: hsa04520
